microRNA set: cellular response to manganese ion
Species: Homo sapiens
Database: miEAA, miRPathDB GO Biological process mature

microRNAs (2):
- hsa-miR-29b-3p
- hsa-miR-29a-3p
